# autosomal recessive cerebral arteriopathy with subcortical infarcts and leukoencephalopathy 1

Organism: Mus musculus
Source: Alliance of Genome Resources disease annotations
Evidence codes: IEA electronic annotation

A CADASIL characterized by the onset of neurologic symptoms in infancy or early childhood that has material basis in homozygous or compound heterozygous mutations in the NOTCH3 gene on chromosome 19p13.

Associated genes (1):
- Notch3 (notch 3): implicated via orthology, IEA based on NOTCH3 (Hsa)

Identifier: DOID:0061227
Synonyms: CARASIL1
Parent terms: is a autosomal recessive disease; is a CADASIL; is a cerebral infarction; is a Leukoencephalopathies
